apical plasma membrane urothelial plaque
Gallus gallus, Gene Ontology annotations

A scallop-shaped plaque, also referred to as an asymmetric unit membrane (AUM), found in the apical plasma membrane of urothelial superficial (umbrella) cells which form a a barrier to the passage of water and soluble toxic compounds found in urine. The plaques are thickened regions of membrane composed of uroplakin transmembrane proteins which form a crystalline array.

Identifier: GO:0120001
Synonyms: asymmetric unit membrane
Parent terms: is a plasma membrane; is a plasma membrane region; part of apical plasma membrane
Aspect: cellular component
Evidence codes: IEA electronic annotation

Genes annotated directly (1):
- UPK3A (uroplakin 3A): is active in, IEA
